melanoma
Danio rerio, Alliance of Genome Resources disease annotations

A cell type cancer that has material basis in abnormally proliferating cells derives from melanocytes which are found in skin, the bowel and the eye.

Identifier: DOID:1909
Synonyms: Malignant Melanoma; malignant melanomas; Malignant Melanoma, Somatic; melanomas; naevocarcinoma
Parent terms: is a cell type cancer; is a Nevi and Melanomas
Child terms with annotated genes: melanoma and neural system tumor syndrome (1); uveal melanoma (32); familial melanoma (10); skin melanoma (49)
Evidence codes: IC inferred by curator; IEA electronic annotation; TAS traceable author statement

Associated genes (105):
- acss1 (acyl-CoA synthetase short chain family member 1): implicated via orthology, IEA based on ACSS1 (Hsa)
- acss2 (acyl-CoA synthetase short chain family member 2): implicated via orthology, IEA based on ACSS2 (Hsa)
- antxr1a (ANTXR cell adhesion molecule 1a): implicated via orthology, IEA based on ANTXR1 (Hsa)
- antxr1b (ANTXR cell adhesion molecule 1b): implicated via orthology, IEA based on ANTXR1 (Hsa)
- antxr1c (ANTXR cell adhesion molecule 1c): implicated via orthology, IEA based on ANTXR1 (Hsa)
- antxr1d (ANTXR cell adhesion molecule 1d): implicated via orthology, IEA based on ANTXR1 (Hsa)
- arpc2 (actin related protein 2/3 complex, subunit 2): marker via orthology, IEA based on ARPC2 (Hsa)
- ass1 (argininosuccinate synthase 1): implicated via orthology, IEA based on ASS1 (Hsa)
- atrx (ATRX chromatin remodeler): marker via orthology, IEA based on ATRX (Hsa)
- bcl2a (BCL2 apoptosis regulator a): marker via orthology, IEA based on BCL2 (Hsa)
- bcl2b (BCL2 apoptosis regulator b): marker via orthology, IEA based on BCL2 (Hsa)
- bcl2l1 (BCL2 like 1): marker via orthology, IEA based on BCL2L1 (Hsa)
- bmp4 (bone morphogenetic protein 4): implicated via orthology, IEA based on BMP4 (Hsa)
- braf (B-Raf proto-oncogene, serine/threonine kinase): implicated via orthology, IEA based on BRAF (Hsa); IEA based on BRAF (Hsa), Braf (Mmu)
- brca2 (BRCA2 DNA repair associated): implicated via orthology, IEA based on BRCA2 (Hsa)
- brd2a (bromodomain containing 2a): marker via orthology, IEA based on BRD2 (Hsa)
- brd2b (bromodomain containing 2b): marker via orthology, IEA based on BRD2 (Hsa)
- brd4 (bromodomain containing 4): marker via orthology, IEA based on BRD4 (Hsa)
- cat (catalase): implicated via orthology, IEA based on CAT (Hsa)
- cav1 (caveolin 1): marker via orthology, IEA based on CAV1 (Hsa)
- cd28 (CD28 molecule): implicated via orthology, IEA based on CTLA4 (Hsa)
- cd40 (CD40 molecule, TNF receptor superfamily member 5): implicated via orthology, IEA based on CD40 (Hsa)
- cdc20 (cell division cycle 20 homolog): implicated via orthology, IEA based on CDC20 (Sce)
- cdkn1a (cyclin dependent kinase inhibitor 1A): marker via orthology, IEA based on CDKN1A (Hsa)
- cdkn2 (cyclin dependent kinase inhibitor 2): implicated via orthology, IEA based on CDKN2A (Hsa)
- ctns (cystinosin, lysosomal cystine transporter): implicated via orthology, IEA based on ERS1 (Sce)
- ehmt2 (euchromatic histone lysine methyltransferase 2): marker via orthology, IEA based on EHMT2 (Hsa)
- elna (elastin a): marker via orthology, IEA based on ELN (Hsa)
- elnb (elastin b): marker via orthology, IEA based on ELN (Hsa)
- ercc2 (ERCC excision repair 2, TFIIH core complex helicase subunit): implicated via orthology, IEA based on ERCC2 (Hsa)
- ercc5 (ERCC excision repair 5, endonuclease): implicated via orthology, IEA based on ERCC5 (Hsa)
- esr1 (estrogen receptor 1): marker via orthology, IEA based on ESR1 (Hsa)
- esr2a (estrogen receptor 2a): marker via orthology, IEA based on ESR2 (Hsa)
- esr2b (estrogen receptor 2b): marker via orthology, IEA based on ESR2 (Hsa)
- fas (Fas cell surface death receptor): implicated via orthology, IEA based on FAS (Hsa)
- faslg (Fas ligand (TNF superfamily, member 6)): implicated via orthology, IEA based on FASLG (Hsa)
- flt1 (fms related receptor tyrosine kinase 1): marker via orthology, IEA based on FLT1 (Hsa)
- galcb (galactosylceramidase b): implicated, IC PMID:32998995
- ggt1a (gamma-glutamyltransferase 1a): marker via orthology, IEA based on GGT1 (Hsa)
- ggt1b (gamma-glutamyltransferase 1b): marker via orthology, IEA based on GGT1 (Hsa)
- gper1 (G protein-coupled estrogen receptor 1): marker via orthology, IEA based on GPER1 (Hsa)
- gstp1.1 (glutathione S-transferase pi 1.1): implicated via orthology, IEA based on GSTP1 (Hsa)
- gstp1.2 (glutathione S-transferase pi 1.2): implicated via orthology, IEA based on GSTP1 (Hsa)
- icam3 (intercellular adhesion molecule 3): marker via orthology, IEA based on ICAM1 (Hsa)
- ier2a (immediate early response 2a): marker via orthology, IEA based on IER2 (Hsa)
- ier2b (immediate early response 2b): marker via orthology, IEA based on IER2 (Hsa)
- ikbkb (inhibitor of nuclear factor kappa B kinase subunit beta): implicated via orthology, IEA based on IKBKB (Hsa)
- il1b (interleukin 1, beta): implicated via orthology, IEA based on IL1B (Hsa)
- il1fma (interleukin-1 family member A): implicated via orthology, IEA based on IL1RN (Hsa)
- ing4 (inhibitor of growth family, member 4): implicated via orthology, IEA based on YNG2 (Sce)
- junba (JunB proto-oncogene, AP-1 transcription factor subunit a): implicated via orthology, IEA based on JUNB (Hsa)
- junbb (JunB proto-oncogene, AP-1 transcription factor subunit b): implicated via orthology, IEA based on JUNB (Hsa)
- kdm2aa (lysine demethylase 2A a): implicated, TAS (sa898) PMID:28806732; TAS (sa9360) PMID:28806732
- kdm7aa (lysine demethylase 7A a): implicated via orthology, IEA based on KDM7A (Hsa)
- kdm7ab (lysine demethylase 7A b): implicated via orthology, IEA based on KDM7A (Hsa)
- kdr (kinase insert domain receptor (a type III receptor tyrosine kinase)): marker via orthology, IEA based on KDR (Hsa)
- kita (KIT proto-oncogene, receptor tyrosine kinase a): marker via orthology, IEA based on KIT (Hsa)
- kitb (KIT proto-oncogene, receptor tyrosine kinase b): marker via orthology, IEA based on KIT (Hsa)
- lrp1ba (low density lipoprotein receptor-related protein 1Ba): implicated via orthology, IEA based on LRP1B (Hsa)
- lrp1bb (low density lipoprotein receptor-related protein 1Bb): implicated via orthology, IEA based on LRP1B (Hsa)
- lta (lymphotoxin alpha (TNF superfamily, member 1)): marker via orthology, IEA based on LTA (Hsa)
- mapk1 (mitogen-activated protein kinase 1): implicated via orthology, IEA based on MAPK1 (Hsa)
- mc1r (melanocortin 1 receptor): implicated via orthology, IEA based on MC1R (Hsa)
- mgmt (O-6-methylguanine-DNA methyltransferase): marker via orthology, IEA based on Mgmt (Rno)
- mhc2daa (major histocompatibility complex class II DAA gene): implicated via orthology, IEA based on HLA-DQA1 (Hsa)
- mhc2dga (major histocompatibility complex class II DGA gene): implicated via orthology, IEA based on HLA-DQA1 (Hsa)
- mitfa (melanocyte inducing transcription factor a): marker via orthology, IEA based on MITF (Hsa)
- mitfb (melanocyte inducing transcription factor b): marker via orthology, IEA based on MITF (Hsa)
- myo5aa (myosin VAa): implicated via orthology, IEA based on MYO4 (Sce)
- myo5ab (myosin VAb): implicated via orthology, IEA based on MYO4 (Sce)
- myo5b (myosin VB): implicated via orthology, IEA based on MYO4 (Sce)
- naf1 (nuclear assembly factor 1 homolog (S. cerevisiae)): implicated via orthology, IEA based on NAF1 (Hsa)
- nfkb1 (nuclear factor of kappa light polypeptide gene enhancer in B-cells 1): implicated via orthology, IEA based on NFKB1 (Hsa)
- nfkbiaa (nuclear factor of kappa light polypeptide gene enhancer in B-cells inhibitor, alpha a): implicated via orthology, IEA based on NFKBIA (Hsa)
- nfkbiab (nuclear factor of kappa light polypeptide gene enhancer in B-cells inhibitor, alpha b): implicated via orthology, IEA based on NFKBIA (Hsa)
- nras (NRAS proto-oncogene, GTPase): implicated via orthology, IEA based on NRAS (Hsa)
- nuf2 (UF2 component of NDC80 kinetochore complex): marker via orthology, IEA based on NUF2 (Hsa)
- ppargc1a (peroxisome proliferator-activated receptor gamma, coactivator 1 alpha): marker via orthology, IEA based on PPARGC1A (Hsa)
- rap1gapa (RAP1 GTPase activating protein a): marker via orthology, IEA based on RAP1GAP (Hsa)
- rap1gapb (RAP1 GTPase activating protein b): marker via orthology, IEA based on RAP1GAP (Hsa)
- ret (ret proto-oncogene receptor tyrosine kinase): implicated via orthology, IEA based on RET (Hsa)
- rnaset2 (ribonuclease T2): implicated via orthology, IEA based on RNASET2 (Hsa)
- rtel1 (regulator of telomere elongation helicase 1): implicated via orthology, IEA based on RTEL1 (Hsa)
- setdb1a (SET domain bifurcated histone lysine methyltransferase 1a): marker via orthology, IEA based on SETDB1 (Hsa)
- setdb1b (SET domain bifurcated histone lysine methyltransferase 1b): marker via orthology, IEA based on SETDB1 (Hsa)
- si:busm1-194e12.8 (si:busm1-194e12.8): implicated via orthology, IEA based on HLA-DQA1 (Hsa)
- si:ch211-226m16.2 (si:ch211-226m16.2): marker via orthology, IEA based on CHI3L1 (Hsa)
- si:ch73-236c18.3 (si:ch73-236c18.3): marker via orthology, IEA based on GGT1 (Hsa)
- si:ch73-59p9.2 (si:ch73-59p9.2): marker via orthology, IEA based on GGT1 (Hsa)
- si:dkey-222h21.12 (si:dkey-222h21.12): marker via orthology, IEA based on GGT1 (Hsa)
- sod2 (superoxide dismutase 2, mitochondrial): marker via orthology, IEA based on SOD2 (Hsa)
- sox2 (SRY-box transcription factor 2): marker via orthology, IEA based on SOX2 (Hsa)
- stn1 (STN1 subunit of CST complex): implicated via orthology, IEA based on STN1 (Hsa)
- tert (telomerase reverse transcriptase): marker via orthology, IEA based on TERT (Hsa)
- tlr4ba (toll-like receptor 4b, duplicate a): implicated via orthology, IEA based on TLR4 (Hsa)
- tnfa (tumor necrosis factor a (TNF superfamily, member 2)): marker via orthology, IEA based on LTA (Hsa)
- tnfb (tumor necrosis factor b (TNF superfamily, member 2)): marker via orthology, IEA based on LTA (Hsa)
- tp53 (tumor protein p53): implicated via orthology, IEA based on TP53 (Hsa) | implicated, TAS (zdf1) PMID:35840569; TAS (zdf1) PMID:24148783; TAS (zdf1) PMID:32364948; 10 more
- trappc1 (trafficking protein particle complex subunit 1): implicated via orthology, IEA based on BET5 (Sce)
- tyr (tyrosinase): implicated via orthology, IEA based on TYR (Hsa) | marker via orthology, IEA based on TYR (Hsa)
- vdra (vitamin D receptor a): implicated via orthology, IEA based on VDR (Hsa)
- vdrb (vitamin D receptor b): implicated via orthology, IEA based on VDR (Hsa)
- vegfaa (vascular endothelial growth factor Aa): marker via orthology, IEA based on VEGFA (Hsa)
- vegfab (vascular endothelial growth factor Ab): marker via orthology, IEA based on VEGFA (Hsa)
- zgc:123107 (zgc:123107): implicated via orthology, IEA based on HLA-DQA1 (Hsa)

Further genes annotated to more specific terms (61):
- agt (angiotensinogen)
- hif1aa (hypoxia inducible factor 1 subunit alpha a)
- crp5 (c-reactive protein, pentraxin-related 5)
- fanca (FA complementation group A)
- crp3 (C-reactive protein 3)
- crp6 (C-reactive protein 6)
- dnmt3ba (DNA methyltransferase 3 beta, duplicate a)
- apcs (amyloid P component, serum)
- mhc1uba (major histocompatibility complex class I UBA)
- crp4 (C-reactive protein 4)
- ctcf (CCCTC-binding factor (zinc finger protein))
- eif1axa (eukaryotic translation initiation factor 1A X-linked a)
- oca2 (oculocutaneous albinism II)
- mcamb (melanoma cell adhesion molecule b)
- bap1 (BRCA1 associated deubiquitinase 1)
- pdcd4b (programmed cell death 4b)
- fancd2 (FA complementation group D2)
- cdk4 (cyclin dependent kinase 4)
- dnmt3bb.1 (DNA methyltransferase 3 beta, tandem duplicate b.1)
- chaf1b (chromatin assembly factor 1, subunit B)
- mhc1zfa (major histocompatibility complex class I ZFA)
- mcama (melanoma cell adhesion molecule a)
- mmp9 (matrix metallopeptidase 9)
- ccl38.1 (chemokine (C-C motif) ligand 38, duplicate 1)
- aff4 (ALF transcription elongation factor 4)
- stk11 (serine/threonine kinase 11)
- mhc1zba (major histocompatibility complex class I ZBA)
- mhc1zea (major histocompatibility complex class I ZEA)
- xrcc3 (X-ray repair complementing 3)
- ccl38.6 (chemokine (C-C motif) ligand 38, duplicate 6)
- gstt1a (glutathione S-transferase theta 1a)
- dre-mir-21-1 (microRNA 21-1)
- dre-mir-21-2 (microRNA 21-2)
- igf1 (insulin like growth factor 1)
- gstt1b (glutathione S-transferase theta 1b)
- crp7 (C-reactive protein 7)
- gstm.1 (glutathione S-transferase mu, tandem duplicate 1)
- kdm5ba (lysine demethylase 5Ba)
- gstm.2 (glutathione S-transferase mu tandem duplicate 2)
- arhgap44a (Rho GTPase activating protein 44a)
- mhc1zja (major histocompatibility complex class I ZJA)
- gnaq (G protein subunit alpha q)
- mbd4 (methyl-CpG binding domain protein 4)
- grm1b (glutamate metabotropic receptor 1b)
- pdcd4a (programmed cell death 4a)
- dnmt3bb.2 (DNA methyltransferase 3 beta, tandem duplicate b.2)
- kdm5bb (lysine demethylase 5Bb)
- arhgap44b (Rho GTPase activating protein 44b)
- hif1ab (hypoxia inducible factor 1 subunit alpha b)
- mhc1zca (major histocompatibility complex class I ZCA)
- stat3 (signal transducer and activator of transcription 3 (acute-phase response factor))
- dnmt3bb.3 (DNA methyltransferase beta, tandem duplicate b.3)
- serpine1 (serpin peptidase inhibitor, clade E (nexin, plasminogen activator inhibitor type 1), member 1)
- mhc1uma (major histocompatibility complex class I UMA)
- pot1 (protection of telomeres 1 homolog)
- mmp2 (matrix metallopeptidase 2)
- eif1axb (eukaryotic translation initiation factor 1A X-linked b)
- grm1a (glutamate metabotropic receptor 1a)
- ddr1 (discoidin domain receptor tyrosine kinase 1)
- eml1 (EMAP like 1)
- mhc1zda (major histocompatibility complex class I ZDA)
